Organism: Homo sapiens
Source: miEAA, miRPathDB GO Biological process mature

microRNAs (1):
hsa-miR-21-5p

microRNA set: positive regulation of dendritic spine morphogenesis
